Organism: Homo sapiens
Source: Enrichr library PhenGenI Association 2021
Set type: genes mapped to variants associated with a trait
Resource: https://www.ncbi.nlm.nih.gov/gap/phegeni

Genes (9):
ZPR1, MIR1343, NKAIN3, SLC6A1, P3H3, CYP4F2, FIGN, CD44, BRAF

Set: Vitamins
